Organism: Rattus norvegicus
Source: Rat Genome Database, Mammalian Phenotype annotations

Genes whose perturbation gives this phenotype (1):
- Kiss1 (KiSS-1 metastasis-suppressor): PMID:25582792

Phenotype: absent sexual maturation
failure to initiate pubertal changes that result in achievement of full sexual capacity
Identifier: MP:0003379
Parent terms: is a abnormal sexual maturation
